# abnormality of cation homeostasis

Organism: Homo sapiens
Source: Harmonizome dataset HPO Gene-Disease Associations
Set type: phenotype
Association: gene-phenotype associations by mapping disease genes to disease phenotypes
Measurement: association by data aggregation

An abnormality of cation homeostasis. (Human Phenotype Ontology, HP_0010929)

Genes (155):
GTF2IRD1 MT-TS1 MT-TL1 MT-ND1 MT-ND4 COMT WNK4 CA12 FAM111A MEN1 TBL2 HMBS PREPL CP MT-TW CAMKMT CPOX RYR1 MT-TH HIRA PIEZO1 CCBE1 FAT4 GNAS-AS1 ALPL
SLC34A1 SLC34A3 SNX10 SLC4A1 BSND BMPR1A HSD11B2 RET KCNJ10 HFE MT-ND6 SLC33A1 KCNJ5 PDGFRB HBB MT-TS2 MT-ND5 SCNN1G RFC2 AIP OCRL TBCE CTNS VDR CLCN5
BCS1L XIAP NR3C2 GTF2I CFTR CDKN1A STX11 AVPR2 IFT122 GP1BB PPM1B CYP11B2 CDKN1C SDHD SARS2 UFD1 CHD7 CYP27B1 CLCN7 SKIC3 PUS1 MT-CO2 EGF GLRX5 MT-TQ
CYP24A1 NOTCH3 PTH SLC30A2 COL3A1 STEAP3 SLC3A1 CDKN1B HJV ARVCF GCM2 CLCNKA CASR WNK1 CDC73 CAV1 LPIN1 ELN KIF1B PIGT HAMP FGFR1 CYP11B1 SMAD4 ARNT2
SLC12A1 NR0B1 TBX1 GNA11 BAZ1B SLC40A1 SEMA3E GNAS PRF1 UBR1 PTH1R SCN4A CUL3 FTL VHL ATP7B TNFSF11 CLCNKB AQP2 SLC26A3 SLC25A38 GATA3 SLC7A7 DSG1 MT-TF
FTH1 TCIRG1 ELP1 SCNN1B SCNN1A SDHB AP2S1 STOM LIMK1 KCNJ1 FXYD2 SLC12A3 CDKN2C CLDN16 CACNA1S CDKN2B MT-CO3 STXBP2 CLIP2 TRPM6 COL10A1 KLHL3 TFR2 STX16 MT-CO1
RMRP SLC2A2 CACNA1D INVS CLDN19

Link: http://compbio.charite.de/hpoweb/showterm?id=HP:0010929
